Phenotype: stapes hypoplasia
Species: Mus musculus
Database: Mouse Genome Informatics, Mammalian Phenotype annotations of single-gene genotypes
Description: decrease in the number of normal cells in normal arrangement in the stapes, typically resulting in decreased size
Identifier: MP:0030128
Synonyms: hypoplastic stapes; stapedial hypoplasia
Parent terms: is a middle ear ossicle hypoplasia; is a small stapes

Genes whose perturbation gives this phenotype (1):
- Fgfr1 (fibroblast growth factor receptor 1): Fgfr1<tm9.1Sor>/Fgfr1<tm9.1Sor> PMID:26341559
